Organism: Mus musculus
Source: MSigDB 2026.2.Mm, GO molecular function

Members (10):
Bcl10 Ctsh Tnfrsf10b Apaf1 Nkx3-1 Ngf Atp2a3 Casp8 Casp8ap2 Rack1

Gene list: GOMF_CYSTEINE_TYPE_ENDOPEPTIDASE_ACTIVATOR_ACTIVITY_INVOLVED_IN_APOPTOTIC_PROCESS
cysteine-type endopeptidase activator activity involved in apoptotic process
Exact source: GO:0008656
